GO term: peptide-methionine (S)-S-oxide reductase activity
Species: Sus scrofa
Database: Gene Ontology annotations
Description: Catalysis of the reaction: L-methionyl-[protein] + [thioredoxin]-disulfide + H2O = L-methionyl-(S)-S-oxide-[protein] + [thioredoxin]-dithiol.
Identifier: GO:0008113
Synonyms: methionine sulfoxide (protein) reductase activity; peptide-methionine-(S)-S-oxide reductase activity; protein-methionine-S-oxide reductase activity
Parent terms: is a oxidoreductase activity, acting on a sulfur group of donors, disulfide as acceptor; is a catalytic activity, acting on a protein
Aspect: molecular function
Evidence codes: IBA biological aspect of ancestor; IEA electronic annotation

Genes annotated directly (1):
- MSRA (methionine sulfoxide reductase A): enables, IEA; IBA
